# TFAP2A (part 1 of 2)

Organism: Homo sapiens
Source: Harmonizome dataset JASPAR Predicted Transcription Factor Targets
Set type: transcription factor
Association: target gene-transcription factor associations predicted using known transcription factor binding site motifs
Measurement: association by computational motif search

transcription factor AP-2 alpha (activating enhancer binding protein 2 alpha). The protein encoded by this gene is a transcription factor that binds the consensus sequence 5'-GCCNNNGGC-3'. The encoded protein functions as either a homodimer or as a heterodimer with similar family members. This protein activates the transcription of some genes while inhibiting the transcription of others. Defects in this gene are a cause of branchiooculofacial syndrome (BOFS). Three transcript variants encoding different isoforms have been found for this gene.[provided by RefSeq, Dec 2009] (NCBI Entrez Gene Database, 7020)

Genes (3554):
GTSE1 ZSWIM4 PCDH17 NKX2-1 WNT6 GPR35 SNORD12B TLE3 KLHL33 WDR87 DIO3 MFSD6L CACNG4 NDUFAF3 DKC1 MAFA VEGFA TPM1 RPH3AL EIF5A NINJ1 VAMP5 PTPRT C8G ABCD1
TLR9 SSNA1 POFUT2 GH2 TRIM26 ADRA2A RAP1GAP MIR29C TH CES5AP1 SOX8 REXO1L1P FCGR1BP MAN1C1 PNLIP IL13 CLUL1 TNF FIZ1 SLC4A2 TWIST2 NR4A3 AIRIM LCOR ASIC1
NCDN CLDN23 TEX264 TBX15 UBE2Q2P1 LOC149950 FAN1 PPP2R5E PPIF CYP11A1 FAM25G PRRT4 PDIA2 TNRC18 ZNF653 DIDO1 TUBGCP5 LTB4R AMDHD2 DGKQ POLE APBA1 PRKCB CTSLP8 ZNF613
PCSK7 H2AC17 LYZL4 KCNN2 MEG3 NUDT16L1 MMP2 ZNF132 CACNA1B CHRNG FHIP1A TTLL12 DUSP15 KIFC2 XAGE5 ARID3A CLN8 MIR202 SNAR-F PAQR4 RPSA CLEC16A LOC100129046 LEPR LARS1
FAM131A SERF2-C15ORF63 EFNB2 KLK14 TMEM164 SEL1L3 PGM3 ST8SIA2 SLC9A2 TTTY23B CC2D2B TNNT3 TMOD4 UGT2B17 MIR3142 ZNF674 DEF8 CARHSP1 CRLF1 PKP3 PURG TRIM54 GGA3 TMEM51 ISG20L2
C11orf21 LRRC45 MROH1 PPA1 ABR LOC441601 HTR6 CCND1 MIR1227 KCNK5 SNORD115-11 SCYL1 MIR655 RPUSD1 RUNDC3A ANKRD20A4P MCM7 CDK9 SNORA37 GPX4 CCDC85B MBD3 THEM6 WHR1 NIBAN2
TMEM72 KCNH5 DNASE1 NOC2L ZNF580 TLCD1 ESRP1 EHBP1L1 CCL25 SNORD125 PCDH10 DDB1 HOXA3 B3GNT2 MIR548D2 ASB2 SYBU KLF13 LOC606724 MIR3938 CST11 HVCN1 VTN DBN1 TFF3
ZMYND11 PSG6 ABCA3 SNORA41 PIGW BMP1 BMPR2 FAM120A CYGB USE1 CLMB LRRC37A3 EOMES TMEM253 GRM2 PAX6 DRAXIN VAMP2 BCAN NUDT13 DGKD ADSS1 TUBB3 CDRT15P3 AIM2
POGLUT2 DSCAM TEKTIP1 FZD5 RGS3 AAMDC CST3 MIR1250 RIMBP3C NRP1 NT5DC2 RBM24 RELA YWHAZ NR4A1 ATP10A ARHGEF11 KANSL1 RPL3 GNGT2 ZC3H12C CEND1 H3C12 GABBR2 SLC34A3
CXCL12 PMPCA BAD RBM17 LOC100288911 RIMS1 RPE MIR486-1 CIC GPR17 PARP3 ATP1A1 SEC16A RAB3IL1 RHOC CRLS1 ROBO2 MIR1234 SORCS3 FAM53A H2BC18 ZNF880 CERK PRPF39 DBNDD2
MCRIP1 SNORD105 PWRN1 ESRRG SOX21 ASPG AMFR SLC35G6 TMEM67 POLR2H HES5 ISLR2 SLC17A7 CBFA2T3 MEX3B MIR27A MX1 DPP6 CGB3 LINC02877 ZMYND8 MMP23B EMX1 PARD3 ARHGEF18
LAT2 GLDC HAGH CHRNB1 FABP6 DGKZ CRABP2 MAP3K12 DRAP1 PTGIS PANK1 BUB1 ZMAT3 NKX2-8 TENT4A SMAD2 ZNF185 KRT13 BIK RNF123 ABCG1 CNIH1 MTHFSD DUX4 CCDC8
SNORA80E SPACA7 SCRN1 CEP170B GABRB3 CAV1 ZNF276 CYP1B1 EXOC3L4 PLEKHG6 PALM3 ABCB5 VARS1 TMEM117 NUDC FANCA HIC1 MATCAP2 FUT7 DLX3 SPDYE5 GGNBP2 TRAPPC2L SLC16A3 HNRNPD
KLF10 SNORA61 C1QTNF8 TMC8 KCNA2 MYH11 TMEM105 ZNF687 TCP11L2 LOC153910 SLCO4A1 GP1BB SFMBT2 MT1G ITIH5 SF3A2 ESPNL FRMD1 SOX1 ADRA2C DEPDC5 PLCH2 COL14A1 EZH1 DUSP8
AK4 SURF4 MTRNR2L3 SPPL2A GSE1 E2F4 IQUB MFAP2 CD2BP2 TAS2R42 SGK1 CDKL5 CYBA SALL1 TMEM92 SAMD3 YRDC MSL3 TUBB6 MGAT4A C8orf33 BCL11B SPRY4 ARL16 FOXRED1
EPB41L1 EVC SERTAD3 MIR4314 ADGRG1 TBC1D3B MED24 GDPGP1 NPAT CFAP46 MIR3194 KLK4 FAM50A HSFX1 TNS3 RAPGEF3 CTDSP1 GYG2 PGP KIF19 MAP2 FBXL9P BARHL1 NDRG1 CPNE5
ZNF414 VPREB3 DNAJB8 MOV10L1 PRDX5 UBE4B SEMA4A CD74 RHBDD3 IGFL1 COG8 SLC37A1 SBNO2 AIMP1 CSNK1G2 WDR6 ADCY6 TSC22D1 YTHDF1 FBN3 SLC67A1 LRRFIP1 UNC93B1 FAM221B GMIP
PDZD4 OR4X2 NRN1 SLC33A2 COL1A2 ANK1 TRIB3 GREM1 MAGEB1 THRB BICDL1 TNXB MIR4256 TNFRSF25 TRH CLDN11 TEPSIN SHANK1 MT1H LOC400685 AKR1C3 TIMM13 LCN8 TSPAN11 PCSK4
ITGB4 ERBIN CEBPA ECE1 MRPL32 ADARB2-AS1 ITIH1 FLOT1 SNORD115-9 DUSP4 COL7A1 H2BC20P TCAP CXXC5 NDUFB11 SLC27A1 SENP8 ELAVL3 HRAS DDX11L2 ARID3B NXPH3 ERICH1 RPL7L1 DCTN5
SYN1 PWWP2B HCG26 SLC22A7 APOBEC3D FAM114A2 MAL NHLRC4 ZNF821 MIR4285 PNMA8B C1QC GSTZ1 GEMIN8 CARD17P NOXO1 MYL5 CCDC40 TMEM80 BCAR1 HOXA7 CALML4 MIR17 GPD2 BCL11A
CLMN TSHZ3 RGPD8 TSEN34 IKZF2 SCAND1 MEF2B ICAM4 GAB2 VTRNA2-1 CUL4A HOXD8 NSFL1C MAPK12 SRSF6 FARSB CDCA5 ST3GAL4 PLA2G2D ORM2 STXBP1 IL11 MIR218-2 RCAN1 KCNJ15
STX17 CEP43 SEPTIN5 MIR1469 RGL1 FAM238A KRTAP10-2 MCAM TGFBI MIR3940 PRR7 STAT2 SLC25A1 PNLIPRP1 SOBP EEF2K PABIR3 PLCG1 EPHA6 CSTA HES1 NRBP1 ZNF664-RFLNA PKDCC INPP5E
MRPS6 LOC154449 SHE USP34 ABHD17A SLC25A2 CAMK2G TRIM43 NR1D2 ABCG4 SPRR2D KIAA1671 FAM153CP LLGL2 POU5F1 SMTNL2 SNORD76 PGBD5 POTEKP TM9SF1 TP53 CAPS2 RIMS2 COL24A1 DLL1
SCO2 BANF1 C21orf58 MIR1179 COL25A1 LOC646999 SPIB C8orf82 ARHGEF17 ADCY2 CCDC159 EZR MAP3K14 SLC12A7 PRKACA CAB39 FAM217B FST AKT1 SGSH GNPNAT1 GCGR IL10 TRIM71 SLC16A1
TCF25 ADAMTS2 ZNF593 ING2 GNA11 DRD1 SORCS1 YOD1 UPF3A FADS3 SELENOO TOX3 SKIDA1 POLD4 TIMM21 TMTC4 SPSB3 SLC10A7 MYBPH TAPT1 MSL1 GDPD2 CCDC42 MIR296 UGT2B15
PUF60 CACNA1D HCFC1 POLR1D KRT85 CRTAM LAMC1 REST TP53I13 PRICKLE4 CYB561 MIR1229 ABHD1 ARHGEF10L METRNL NNAT ARFGAP2 DCDC1 LINGO1 DGKK GFI1 CCNI2 JMJD7-PLA2G4B C19orf18 KAZN
MAFF PEX10 GDNF ADORA3 RUNX1 NME5 PAOX ADCYAP1R1 MIR384 LTBP1 GPBP1 MAGEA2B CD99 NIFK PPP4R1 COQ8A KCNJ1 ARL4C CUL2 CLIP3 EXOSC8 TPI1 VPS26C GABRA5 ATP8B5P
TTC23 KANK1 HEY1 SIRT1 FKBP6 EIF5 CYP26A1 TMEM205 ATP5F1D ZNF319 ENTPD2 PIM3 BASP1 MIR646HG MRPL36 SCN11A LRRN4 DHRS4L2 RAB5C CNPPD1 COPE RBFA HTATSF1 PUSL1 TLDC2
HCN1 SLC66A1LP SH2D4A KNDC1 ANP32E CD300LG NEUROD1 ZBTB37 TOGARAM2 COL18A1 P2RX6P MIR3687-1 ADGRL1 SCD LOC100130238 GAS7 SPMIP4 THBS3 IQCF3 MIR3913-1 BGN ACVR2B RGPD5 ZMYND19 ATG4B
MFSD11 SNRPA CDC37 SIN3A ATPAF2 PUS1 FAM111A IL1R1 ZBTB7A GRTP1 GNB1L CTBP1 PDZK1P1 PASK LYL1 TMEM179 RBAK SLC39A4 SERPINE2 PLEC MGLL RASSF5 LPAR6 LINC02860 ADAM8
PLXNB1 CDCA3 GSK3B XRCC3 MIR99B CAMK2B SETD5 SLC27A5 TF ZNF358 SQSTM1 ZBTB9 DUX4L5 LDOC1 MYO18A RTL10 ADPRS CACNA1G MEGF6 RTKN ADD2 LCNL1 NR4A2 RAX IGFALS
KIAA0232 YBEY YBX2 PHF1 HECTD1 ATP9B FAM138D SLCO2B1 SLC2A10 CDHR5 STIMATE-MUSTN1 PLEKHH3 KASH5 PQBP1 CARD19 FAM223A CYTH3 HIVEP2 KRTCAP2 ZC3H14 INTS11 LY75 IFI30 ILK ERN2
ANGPTL4 F10 SYNGR3 TBC1D5 NCOR2 DDX10 RING1 TBC1D10C FAM30A OTUD4 MIR602 CCM2 SNORD115-43 E2F8 TRMT1 NDRG2 BHLHA15 PCMTD2 MRPL14 RRAS2 INTS14 IRS1 STKLD1 TSEN54 BAG5
LTB4R2 CD1D CPOX ZC3H11D TGFB1I1 BPIFB3 SAMD14 PTPN7 CADM4 ASMTL GATA4 UBQLN4 FASN CCNE1 ZBED1 TMEM200B TIMCC CNP POLR2D SCML1 PDPK1 PRIMA1 DBH KMT2A LFNG
SNTG1 PERM1 ZFP36L2 GRID1 CTDP1 C1QTNF4 BRSK2 TRIM7 LIN54 CALML6 QKI KCNAB2 DGCR5 FSCN2 ADAMTS10 QSOX2 PRSS27 TCP10L2 ANAPC2 ATP11A BRF1 RGS19 CAMP MTERF3 LINC00589
FAM110B B4GALNT4 PPP1CA VENTX FBXO31 PSG1 QRFP TMEM214 PPP3CA-DT CDK13 SUCLG2 SEMA3F LINC02908 NECTIN1 A1BG-AS1 ADGRB3 TRPM2 LRRC4 CASKIN1 SH3BP1 KMT5B C11orf24 LOC100132356 UBE2J2 DLGAP4
SDF4 MCC FAM219A TMEM151A HHATL RNF152 SPESP1 POM121L1P KMT2C DPEP1 SSC5D LHFPL2 SVBP RBM20 SHLD2 EFS DCUN1D2 NECAB2 SOX5 KCNK9 PHYHIPL ACTL7A MID1 PPL PHF21A
RINL ZNF775 SLC15A3 COMT PRTG DPM2 SLC26A11 SKIL PHF7 DUX4L3 SYCE1 GAS6 RAB41 IKZF1 PMP22 PELI3 MXRA7 TUT4 SNRPD3 AGAP11 POLG2 SCARNA5 POLB ADCY8 NFIC
ONECUT2 SPON2 KDM2A ACHE CGB5 RBX1 S100A13 EEF1D NEDD9 RXRA ICAM5 SNORD19B CUL9 H3C15 LNP1 TSPAN4 DUOXA1 AUTS2 CAMK2N2 TMEM126B SFTPB WNT3 FBRS AARS2 CRYBA1
AK8 VEGFB RASSF1 DNMT3A SPRR2E LOC391322 VWCE WRAP73 HSD17B1 WHRN LAG3 ZNF584 TSHR APOE LRRC42 SACK1E TMEM61 TFAP4 GATA1 PDXP FOXL2NB PDGFB MIR548I1 ADCY3 GDAP1
SNORD83A CDV3 CISD3 LDHA RTN4RL2 GTF2H2B TACC1 LEPROT VASH1 TBX4 SPATA6L MIR3939 EVC2 C11orf91 RASD2 UVSSA NREP LOC285692 CHKA C12orf57 BAHD1 PLAC9 SLC25A23 MLLT6 FES
DOK1 AMMECR1L IRX5 MCAT ZNF835 ZNF35 PRB3 LOC100289673 RALB KCNQ2 MIR708 GOLM1 SLC29A1 PXMP2 BCL2 SIM2 ANG FGF8 VRK3 SIRT7 SPA17 TIPARP CYTL1 CSRNP1 BRI3
CCN5 RAB40C TNFRSF18 RPL8 WIF1 GATD1 USP4 HOMER1 BPY2 WDFY4 TMEM59L NRIP3 LOC100507334 EIF4E1B FARP1 LTBP3 DLG4 NOL7 RCOR3 TGM6 OBP2B GP9 PEX16 BPY2B CERKL
GMPR2 RNF112 CYP2D7 AP4M1 GFRA2 NR1I2 AHNAK2 CCNQ SHISA2 TEKT4 UBE2V2 SLC9A8 BSCL2 ABHD15 COL6A2 ADARB1 ZNF263 DNASE1L2 CPD URB2 DUSP1 SEPTIN6 LIG4 UCKL1-AS1 MDFI
PANK2 HRK RGS9BP RNF38 FXYD7 HEBP1 PTK6 SNORA27 LINC00301 WFIKKN1 SHARPIN G3BP1 RPL7 LOC645752 TMEM130 CRAT KLK11 FGF6 STK3 CABP4 SAP130 PPIAL4E ZFTRAF1 TLK2 LOC100272216
CPSF3 OTUB2 SATB2 WNT3A FOXH1 PACSIN3 KIAA0586 CACNG6 NDST3 CYS1 LPCAT1 GLUD1 ELFN2 PEDS1 ATN1 DDX39B TTTY23 ZBED4 APOC2 ZNF295-AS1 KIF18A CHCT1 TUBGCP6 SLC35C1 PILRA
GBX2 HES2 FBXO44 EFNB1 TMEM256 ARHGAP5 MACF1 SLITRK4 IGSF3 MIR940 HSD3B7 ATAD3A FOXF2 DNAH2 AXL EIF6 H2BC12 MTRFR TRIM67 RFX4 ZNF639 TYW2 GPR12 TTLL7 LRRC26
ZNF544 GLTP H3C13 UBAC1 DUSP23 MYO1G ANKRD44 ITPKC POU3F1 CTCFL HAPLN3 TLK1 TNIP2 MAPK4 TMEM184A EBF3 RTP2 MGAT1 SPIRE2 CRIPT SS18L1 CSTF1 DGKA COXFA4L2 FSCN1
HGS PER3 PGF BRD2 NFKBIA DAPK3 ARHGAP23 C1orf159 ARRDC1-AS1 MIF DYNLT4 TRAF4 GPR153 NKX6-2 SIX6 LONRF3 NPPA AGAP3 SIPA1L3 PSG11 INPP5A NCOA2 TSNARE1 OR10C1 RTN4R
LRP8 C4A FAM25C TM6SF1 TEKT2 RBAK-RBAKDN VAV2 TIGD6 UGT1A7 MUC2 ADAMTSL3 HES3 S1PR5 IRX2 TMEM129 PFN1 MIR92B TBKBP1 NDUFA8 PTGER1 RTN4 DHRS13 CRYZL1 TMEM171 LCN12
RAD54L2 TENM4 HCN2 RETN PCBP4 JUN VGF SLC25A10 ZGPAT CDHR2 CCDC78 FAM138B SLFNL1 STAU2 LOC153684 BCAP31 STX16 LTC4S SNORD1C ACTB KAT6B DMTN USB1 HGC6.3 PCK2
BABAM2 TAC4 IGF2 PHLDA2 CST13P NXPE2 PPARA GULP1 PHF10 HLA-DMA ZFTA GPR143 EPS8 HPCAL1 TBL1X DMPK CHRNA4 RAB3C MIR33A LINC00685 RNASE4 SPTBN4 PCSK5 SLC66A2 YAP1
RNF214 KIF25 IFNLR1 RBM44 SPMIP3 VWA1 OR8S1 SCRT1 PDE10A CIRBP BCL9L NPAS2 AGPAT1 ICMT CXorf49 RAB3A ACD CDCA8 CEP250 GRM6 POLR2L GJC2 EMX2 LRIF1 SIM1
NPRL2 MAGIX AGO2 HYAL1 DLL4 USP27X FZD10 FAM89A SPEF1 TMEM266 ZMPSTE24 REL PUS3 ABHD8 TFAP2A MRPL21 DDR1 DBNDD1 SARDH CASP9 EXOSC5 THAP6 LEMD2 MFAP3L EBAG9
PER2 PLAG1 MIR1224 STPG1 RMI1 LSM2 BCOR DSCR9 GTF2H2 TMEM176B PODNL1 CACFD1 DISP2 TRMT2A SIX5 ALKBH6 WWC1 CDCA2 NCS1 PAXX TPM2 HOXC13 KRT5 RFPL3 PDLIM2
POU4F2 FOS CCDC81 EXOSC6 TM4SF5 AGAP1 COL5A1 KLHL17 ALDH3A1 RHOQ RNPEPL1 ZEB1 MIR3193 JARID2 LINC02716 CAMKK2 GET1 NRXN2 AMT MAZ COX19 FAM153A FNDC11 HPN PTH
NPB CFAP53 PDGFA DNLZ ARHGAP30 MAPDA SPHK2 EXOC3L2 ARHGAP12 PANK4 ADGRB1 RNF151 MRPL17 KCNMA1 SNORD115-36 BOLA2B SEPTIN9 CFAP276 BARHL2 FOXJ1 TBC1D10B SYT6 ANKRD9 OR4K15 EHMT1
SLC25A22 IL24 FGFRL1 HS6ST1 PPP1R9A INO80 SGSM2 CALCA BAIAP2 BHLHE40 PLXNB2 GUCD1 LMNTD2 E2F1 TRMT44 DGKE C8orf58 PFKFB3 CARM1 SPTB UBE3D PBX3 MROH6 SCARF2 PDE4C
ISLR PARVB ZNF710 CA14 TCF7 CRTC1 PEX5 UBE2L6 ADAM11 SOX18 NEU4 DTX1 PDE6B TARBP2 SP5 LASP1 CRX NUP133 ARPC1B CYP4F2 NPHP4 PDHB EN2 FIBCD1 MIR4290
SC5D STK32C TGIF1 GAD2 GDI1 EPS8L2 C1orf50 CXCR4 PTPN18 SULT1A1 TTLL6 LOC283335 MPG KBTBD2 LINC00235 PBX2 HOXC10 PTMA PLXNA4 NGLY1 CHTF18 NMRAL1 PCYT2 DNAJB7 ESYT2
CERS1 ECM1 HOXA10 ALG12 LIPI POLR3G GRIK3 GRIN1 FOXG1 MATR3 PIH1D2 LRFN4 FLJ42351 TLCD3B CTAG1A EPN1 ATF3 ZDHHC24 CFB LINC00324 PEG3 TSR3 MIR330 TEX2 MTUS1
TMEM132E-DT RNPS1 PCDHGC5 MIR943 COX14 GNAT2 MAB21L4 HECTD4 COL6A1 RMND5B NDRG4 LRRC14 TBC1D3P2 CACTIN PAGR1 TNS2 NRXN3 SLC5A3 DUX4L2 GATA2 IKBKE SPRY1 RPS10-NUDT3 LOC440895 AJAP1
PRKAG2 SAMD4A NBPF3 STK24 ZNF480 CSNK1A1L MIPEP KIAA0319L LYPD6 ATG14 RPS15 TOR4A TONSL SFMBT1 PLPP2 TRABD IKBKG APOA1 SPECC1 CBLN3 PEX11G PTP4A3 SCN4A AHI1-DT ARHGEF12
SLC2A5 CEACAM16 CUZD1 SCRIB MPPED1 CRNDE CEP19 CSGALNACT2 GALE GTF2H2C TIGD5 OBSL1 PABPC1 SPATA32 LINC01565 XKR4 VPS28 CELSR2 KRTAP5-5 HAPSTR1 SRPK2 TMSB15A ANXA6 GGT1 NOVA1
BTN3A3 FOXO1 KRABD4 GGTLC2 MIR3908 GSDMB EOLA1 NCAPH2 ZNF853 GADD45G LY6D SHISAL2A TNFRSF12A RCE1 MIR488 PLPP4 CBX8 MAP7D2 CHRND STMN3 TULP2 PLPPR3 SNORD29 AQP1 SYNPO
SLC41A3 JOSD2 EHMT2 KRT75 UBXN6 CCNL2 NPNT MIR617 TMPRSS13 CBX7 CHST1 RXFP1 CYP4F22 MAPK11 NT5C3B MCOLN1 ZNF182 SCN8A SFTA3 KCNH3 SFR1 IHH DNAJB5 BCAS4 FOXP4
CDKN2A WNT5A NAIF1 MDGA2 PPM1J PHF2 BMP8B PAXIP1 KLHL10 RMDN2 NEAT1 NAB2 HMGB2 FAM180A LAT CELF4 ZNF70 HARBI1 TRPT1 LPAR1 KCNJ12 LHX3 NSD1 ESX1 TMEM88
WT1 EPC2 SAP25 NETO1 FLJ42627 DUSP7 CYTH1 NFATC1 KTN1 TCF19 PDIK1L TSHZ1 COQ8B EML6 PI4K2A TLCD4-RWDD3 DUSP28 LRRC4B ARC KCTD15 OPRL1 PDLIM7 HBA1 ISYNA1 PRSS16
ZBTB44 ADCK5 SLC9A3 THPO ARK2C NOX5 HELZ WWC3 DLG3 DNMT3L KCNH6 HMGA1 PARP1 SCUBE2 LOXL4 RBM15 SH3BP4 PLCB4 CDK6 PLP1 GFOD1 TOP1MT DUSP5P1 ANKRD18A FAM167A
F2R CRIP1 GRAMD1A ZC3HAV1L PSG3 SYNGR1 JADE2 KLHL38 FOXO3 MAD2L2 TTC21A MNX1 LHFPL1 BDH1 CFAP91 NIBAN3 GPR137 PRSS33 SYNCRIP TSPAN32 PNPLA7 LRIG1 VAV3 TTTY14 TCIRG1
AXIN1 SVIL ARRDC1 LRP2 MIR1225 NUMBL SNORA78 LOC100131691 CUX2 MIR3646 ZFP28 TRMT1L CDH4 SEC23B IZUMO4 LOC100133461 TMEM198 NR3C1 HLA-E PRMT2IP TMEM175 TUBBP5 MIR595 FKBP4 RDH13
ZDHHC14 ZFYVE26 ILF2 SPATS2 TBC1D24 SHANK2 NTNG2 CARD10 PSMA4 MRPS34 CDK19 NEFL LOC574538 CCDC88A GLP1R SHCBP1 FAM138A SLC1A4 RUVBL2 CACNA1C TEX41 KCNMB2 KRT17 ACVR1B DYSF

Link: http://www.ncbi.nlm.nih.gov/gene/7020
